# Turner syndrome

Organism: Homo sapiens
Source: Enrichr library Rare Diseases GeneRIF ARCHS4 Predictions
Set type: genes associated with a disease
Resource: https://www.ncbi.nlm.nih.gov/gene/about-generif

Genes (200):
ABCC1, ABL1, ACIN1, ACSL1, AGPAT3, AHNAK, AKAP13, AKT1, ANAPC2, ANKRD52, ANO6, ARAP1, ARHGAP31, ARHGAP35, ARHGEF11, ARHGEF2, ASXL1, ATP13A3, ATP2A2, ATRN, ATXN2L, ATXN7L3, BAG6, BAZ2A, BCL3,
BLTP2, CARM1, CDC42BPB, CHPF2, CIC, CLUH, CMTR1, CNOT1, CREBBP, CTDSP1, CTDSP2, DDX17, DENND5A, DIDO1, DLST, DNM2, DOT1L, EHBP1L1, EIF4G1, ELF4, EP300, ERF, ERGIC1, FAM120A, FBRS,
FLII, FLNA, FOSL2, FURIN, GAK, GANAB, GBF1, GCN1, H6PD, HDLBP, HELZ2, HNRNPUL1, HTT, HUWE1, IGF2R, IL13RA1, INF2, INPPL1, INTS1, ISY1-RAB43, KDM2A, KDM5C, KDM6B, KHNYN, KIF1C,
KLF13, KMT2B, LAMB2, LAMP1, LASP1, LENG8, LRP1, LRP10, MACF1, MAFK, MAPKAPK2, MCL1, MCM3AP, MFN2, MGAT1, MGAT4B, MGRN1, MINK1, MLLT6, MOGS, MPRIP, MVP, MYH9, MYO1C, MYO9B,
NCOR2, NDST1, NFE2L1, NFKB2, NOP9, NOTCH2, NPLOC4, NUCB1, NUMA1, OGDH, OGFR, PACS1, PACSIN2, PBX2, PCNX1, PCNX3, PHRF1, PICALM, PIEZO1, PKD1P1, PLEKHM2, PLXNB2, PNPLA6, POLR2A, POM121,
PPP1R12C, PPP6R1, PRPF8, PRRC2A, RAB35, RAPGEF1, REXO1, RNF169, RP11-958N24.1, RPTOR, RRBP1, RXRA, SBF1, SBNO2, SCAF1, SDF4, SEC16A, SEC61A1, SEPTIN9, SF1, SKI, SLC12A4, SLC12A7, SLC38A10, SLC4A2,
SMCR8, SMG5, SNX33, SNX9, SP1, SRCAP, SRRM2, STAT6, STK40, STRN, SUN2, SUPT6H, SYMPK, SZRD1, TAOK2, TBC1D2B, TCF20, TEP1, TFE3, TGFBR2, TGOLN2, TLN1, TMBIM1, TMEM127, TMEM259,
TMEM63B, TNIP1, TNRC18, TNS1, TPCN1, TRAPPC10, TRIM25, TRIO, TRIP12, TRRAP, UBR4, UPF1, USP19, VPS13D, WDR1, WDR81, WDTC1, WNK1, ZC3H12A, ZC3H7B, ZDHHC5, ZNF592, ZNF710, ZNF865, ZSWIM8
